Disease: primary ciliary dyskinesia 47 and lissencephaly
Species: Homo sapiens
Database: Alliance of Genome Resources disease annotations
Description: A primary ciliary dyskinesia characterized by onset of recurrent respiratory infections and respiratory dysfunction caused by defective mucociliary clearance in early childhood and neurologic features, such as impaired intellectual development and central hypotonia, associated with structural brain abnormalities, most notably lissencephaly and thin or absent corpus callosum, that has material basis in homozygous mutation in the TP73 gene on chromosome 1p36. Situs abnormalities have not been reported.
Identifier: DOID:0070760
Synonyms: CILD47; Primary Ciliary Dyskinesia 47; primary ciliary dyskinesia-47 and lissencephaly
Parent terms: is a lissencephaly; is a autosomal recessive disease; is a primary ciliary dyskinesia
Evidence codes: IAGP association of genotype and phenotype

Associated genes (1):
- TP73 (tumor protein p73): implicated, IAGP
